Organism: Candida parapsilosis CDC317
Source: Gene Ontology annotations
Aspect: biological process
Evidence codes: IEA electronic annotation

Genes annotated directly (1):
- RAD32 (DNA-directed DNA polymerase eta): acts upstream of or within, IEA

Further genes annotated to more specific terms (5):
- MPS1 (serine/threonine/tyrosine protein kinase)
- BUB1 (protein kinase)
- PPH21 (phosphoprotein phosphatase 2A catalytic subunit)
- CDC5 (polo kinase)
- TPD3 (protein phosphatase 2A structural subunit)

GO term: meiotic sister chromatid cohesion
The cell cycle process in which sister chromatids of a replicated chromosome are joined along the entire length of the chromosome during meiosis.
Identifier: GO:0051177
Parent terms: is a sister chromatid cohesion
Child terms with annotated genes: maintenance of meiotic sister chromatid cohesion (5); meiotic sister chromatid cohesion, centromeric (5)
